GO term: ribonucleotide excision repair
Species: Candida dubliniensis CD36
Database: Gene Ontology annotations
Description: The pathway by which a ribonucleotide is removed from DNA and replaced by a deoxyribonucleotide. The ribonucleotide is incised by RNase H2, and further excised by an endonuclease. The resulting 1 nt gap is then repaired by DNA polymerase and DNA ligase.
Identifier: GO:1990516
Parent terms: is a mismatch repair involved in maintenance of fidelity involved in DNA-dependent DNA replication
Aspect: biological process
Evidence codes: IEA electronic annotation

Genes annotated directly (1):
- RNH35 (ribonuclease H2 catalytic subunit): acts upstream of or within, IEA
